Relations of Homo sapiens AP4E1 in curated interaction databases, through Pathway Commons

AP4E1 interacts with ADGRG2 (HPRD) [PMID 15174051]; ADRA1B (HPRD) [PMID 15174051]; AGA (HPRD) [PMID 15174051]; AHSG (HPRD) [PMID 15174051]; AKTIP (BioGRID) [PMID 32073997]; ALB (IntAct/BioGRID/HPRD) [PMID 15174051]; AMPD3 (HPRD) [PMID 15174051]; AP1M1 (HPRD) [PMID 15174051]; AP4B1 (IntAct/BioGRID/HPRD) [PMID 10436028, 11409905, 26496610, 32073997, 33961781]; AP4M1 (IntAct/BioGRID/HPRD) [PMID 10436028, 26496610, 33961781, 35831314]; AP4S1 (IntAct/BioGRID/HPRD) [PMID 10436028, 26496610, 33961781]; APOA1 (HPRD) [PMID 15174051]; APOA2 (HPRD) [PMID 15174051]; APOA4 (HPRD) [PMID 15174051]; APOC1 (HPRD) [PMID 15174051]; APOC2 (HPRD) [PMID 15174051]; APOC3 (HPRD) [PMID 15174051]; APOE (HPRD) [PMID 15174051]; ARF1 (BioGRID/HPRD) [PMID 11707398, 35844135]; ARF3 (BioGRID) [PMID 35844135]; ARF4 (BioGRID) [PMID 35844135]; ARF5 (BioGRID) [PMID 35844135]; ARF6 (BioGRID) [PMID 35844135]; ARFGEF3 (BioGRID) [PMID 33961781]; ATG9A (BioGRID) [PMID 34369648].
AP4E1 interacts with ATM (HPRD) [PMID 15174051]; BBC3 (HPRD) [PMID 15174051]; CABLES1 (HPRD) [PMID 15174051]; CAMTA1 (HPRD) [PMID 15174051]; CDC45 (HPRD) [PMID 15174051]; CDCP1 (HPRD) [PMID 15174051]; CEP104 (IntAct/BioGRID) [PMID 26638075]; CEP44 (HPRD) [PMID 15174051]; CFB (HPRD) [PMID 15174051]; CFD (HPRD) [PMID 15174051]; CFH (HPRD) [PMID 15174051]; CHKB (HPRD) [PMID 15174051]; CLCA2 (HPRD) [PMID 15174051]; CLTA (BioGRID) [PMID 34079125]; CNOT1 (HPRD) [PMID 15174051]; CRB1 (HPRD) [PMID 15174051]; CROT (HPRD) [PMID 15174051]; CST3 (HPRD) [PMID 15174051]; CTSL (HPRD) [PMID 15174051]; DCD (HPRD) [PMID 15174051]; DERL1 (HPRD) [PMID 15174051]; DGKG (HPRD) [PMID 15174051]; DICER1 (HPRD) [PMID 15174051]; DISC1 (BioGRID) [PMID 33961781]; DMD (HPRD) [PMID 15174051].
AP4E1 interacts with ELAVL1 (BioGRID) [PMID 19322201]; F2 (HPRD) [PMID 15174051]; F7 (HPRD) [PMID 15174051]; FGA (HPRD) [PMID 15174051]; FHIP1A (IntAct/BioGRID) [PMID 32073997, 34882091]; FHIP1B (IntAct/BioGRID) [PMID 32073997, 34882091]; FN1 (HPRD) [PMID 15174051]; GABBR1 (HPRD) [PMID 15174051]; GARIN5B (HPRD) [PMID 15174051]; GCN1 (HPRD) [PMID 15174051]; GFAP (HPRD) [PMID 15174051]; GJA1 (BioGRID) [PMID 34079125]; GJC2 (HPRD) [PMID 15174051]; GOLGA1 (BioGRID) [PMID 34079125]; GOLIM4 (IntAct/BioGRID) [PMID 26496610]; GRAP2 (HPRD) [PMID 15174051]; GSN (HPRD) [PMID 15174051]; HOOK1 (IntAct/BioGRID) [PMID 28718761, 32073997]; HOOK2 (IntAct/BioGRID) [PMID 32073997]; HOOK3 (IntAct/BioGRID) [PMID 32073997]; HP (HPRD) [PMID 15174051]; HPX (HPRD) [PMID 15174051]; IFITM3 (BioGRID) [PMID 34709727]; IGDCC4 (HPRD) [PMID 15174051]; IGHG1 (HPRD) [PMID 15174051].
AP4E1 interacts with IGKC (HPRD) [PMID 15174051]; ITGA2 (HPRD) [PMID 15174051]; ITGB5 (HPRD) [PMID 15174051]; ITIH1 (HPRD) [PMID 15174051]; JARID2 (HPRD) [PMID 15174051]; KCNMA1 (HPRD) [PMID 15174051]; KLK3 (HPRD) [PMID 15174051]; KRT1 (HPRD) [PMID 15174051]; KRT10 (HPRD) [PMID 15174051]; KRT13 (HPRD) [PMID 15174051]; KRT14 (HPRD) [PMID 15174051]; KRT16 (HPRD) [PMID 15174051]; KRT5 (HPRD) [PMID 15174051]; KRT6A (HPRD) [PMID 15174051]; KRT6B (HPRD) [PMID 15174051]; KRT9 (HPRD) [PMID 15174051]; LAMA1 (IntAct/BioGRID) [PMID 26496610]; LAMTOR1 (BioGRID) [PMID 34079125]; LAT (HPRD) [PMID 15174051]; LDB3 (HPRD) [PMID 15174051]; MAP3K4 (IntAct/BioGRID) [PMID 26496610]; MAX (BIND) [PMID 12808131]; MIA2 (HPRD) [PMID 15174051]; MTNR1B (IntAct/BioGRID) [PMID 26514267]; MYC (BIND) [PMID 12808131].
AP4E1 interacts with MYL4 (HPRD) [PMID 15174051]; NCOA3 (HPRD) [PMID 15174051]; NDE1 (BioGRID) [PMID 33961781]; NDEL1 (BioGRID) [PMID 33961781]; NLRC4 (HPRD) [PMID 15174051]; NPHS1 (HPRD) [PMID 15174051]; OBSL1 (HPRD) [PMID 15174051]; OR2T6 (HPRD) [PMID 15174051]; OR3A2 (HPRD) [PMID 15174051]; OR8D2 (HPRD) [PMID 15174051]; PAFAH1B1 (BioGRID) [PMID 34079125]; PALB2 (HPRD) [PMID 15174051]; PCDH1 (HPRD) [PMID 15174051]; PCED1B (HPRD) [PMID 15174051]; PDE4B (HPRD) [PMID 15174051]; PDZRN4 (HPRD) [PMID 15174051]; PEG3 (HPRD) [PMID 15174051]; PF4V1 (HPRD) [PMID 15174051]; PLA2G4F (HPRD) [PMID 15174051]; PLAG1 (HPRD) [PMID 15174051]; PLEKHA4 (BioGRID) [PMID 31091453]; POLG2 (IntAct/BioGRID) [PMID 26496610]; POU6F2 (HPRD) [PMID 15174051]; PPBP (HPRD) [PMID 15174051]; PRG4 (HPRD) [PMID 15174051].
AP4E1 interacts with PRSS3 (HPRD) [PMID 15174051]; QTRT2 (HPRD) [PMID 15174051]; RAB11A (BioGRID) [PMID 34079125]; RAB4A (BioGRID) [PMID 34079125]; RANBP2 (HPRD) [PMID 15174051]; RANBP3 (HPRD) [PMID 15174051]; RESF1 (HPRD) [PMID 15174051]; RLF (HPRD) [PMID 15174051]; RNF43 (BioGRID) [PMID 34702444]; RYR2 (HPRD) [PMID 15174051]; SACS (HPRD) [PMID 15174051]; SCAF1 (HPRD) [PMID 15174051]; SCN5A (HPRD) [PMID 15174051]; SEC61B (HPRD) [PMID 15174051]; SEMA6C (HPRD) [PMID 15174051]; SERPING1 (HPRD) [PMID 15174051]; SETX (HPRD) [PMID 15174051]; SGO2 (HPRD) [PMID 15174051]; SH3BP5 (HPRD) [PMID 15174051]; SLA2 (HPRD) [PMID 15174051]; SLC1A5 (HPRD) [PMID 15174051]; SLC25A13 (HPRD) [PMID 15174051]; SLC9A8 (HPRD) [PMID 15174051]; SMAP2 (BioGRID) [PMID 29395067]; SORBS3 (HPRD) [PMID 15174051].
AP4E1 interacts with SPAST (HPRD) [PMID 15174051]; SPATA31A7 (HPRD) [PMID 15174051]; ST13 (HPRD) [PMID 15174051]; STX6 (BioGRID) [PMID 34079125]; STX7 (BioGRID) [PMID 34079125]; SUV39H2 (IntAct/BioGRID) [PMID 26186194, 28514442, 33961781]; TAF1 (BIND) [PMID 12808131]; TEPSIN (IntAct/BioGRID) [PMID 26496610, 32073997, 33961781]; TFAP2A (IntAct/BioGRID) [PMID 26496610]; TGOLN2 (IntAct/BioGRID) [PMID 29568061]; THRAP3 (HPRD) [PMID 15174051]; TIAM1 (HPRD) [PMID 15174051]; TLN2 (HPRD) [PMID 15174051]; TMEM115 (HPRD) [PMID 15174051]; TMEM17 (IntAct/BioGRID) [PMID 26638075]; TRAPPC11 (HPRD) [PMID 15174051]; TSC22D1 (HPRD) [PMID 15174051]; TTN (HPRD) [PMID 15174051]; TTPAL (HPRD) [PMID 15174051]; TTR (HPRD) [PMID 15174051]; XPO1 (BioGRID) [PMID 26673895]; YME1L1 (IntAct/BioGRID) [PMID 26496610]; ZFPL1 (BioGRID) [PMID 34079125]; ZNF232 (HPRD) [PMID 15174051]; ZNF292 (HPRD) [PMID 15174051].
AP4E1 is in a complex with AP4B1 (IntAct/CORUM) [PMID 10436028, 10611976, 14681455, 23167973]; AP4M1 (IntAct/CORUM) [PMID 10436028, 10611976, 14681455, 23167973]; AP4S1 (IntAct/CORUM) [PMID 10436028, 10611976, 14681455, 23167973].